Transcription factor: ELF2 (E74 like ETS transcription factor 2)
Species: Homo sapiens
Database: ChEA3 tissue library, osteoblast
Content: genes co-expressed with the factor in samples of this tissue

Co-expressed genes (300):
SMAD4, ZBTB44, SNRK, ICE2, JMY, ZNF436, SETBP1, KLHDC2, ZSCAN23, RB1CC1, XRN1, ARHGAP5, ZNF624, FAM135A, ZBTB37, FAT4, RALGAPA1, EPS15, GAB1, SEPSECS, N4BP2, HIPK3, ACAP2, SP3, ZNF510,
OTULIN, ZNF33A, ELK4, ANKRD10, KIF27, ZNF573, ZNF619, MKLN1, TCP11L2, SHPRH, TMEM64, TBC1D5, BMPR1A, HECA, RP11-1023L17.1, ZBTB10, MBTD1, RAB33B, CEP68, PARD3, PTPRG, DIS3L, CARF, FCHO2, POLR2M,
ARHGEF12, RP11-484L7.2, KRABD2, UBXN7, CENPC, PAPOLG, ARHGAP12, WDR35, IRAK1BP1, ATM, DENND4C, PALS2, APPBP2, MATR3, CAPN7, VPS13B, MIER1, FRS2, SBF2, SERAC1, CPLANE1, KIAA1143, PEX1, GPBP1, CREBRF,
ANGEL2, ZNF652, VPS13D, ADCY9, TTBK2, SPG11, ZYG11B, PIKFYVE, DPYD, TDRD3, TRIM2, ZNF484, POFUT3, SNX13, AC092835.2, BLTP1, PCMTD1, PRDM5, HBP1, CTNNB1, BTBD8, ZNF615, RESF1, GTF2IRD2B, FBXL4,
APOL6, SCYL3, SOX4, ZNF181, TECRL, CEP162, CDK14, TOGARAM1, NHLRC2, SESTD1, WASHC4, GGNBP1, ZNRF2, BICC1, FBXO25, AC092881.1, NCOA2, SETMAR, NUDT3, TRAPPC8, DMXL1, TTC21B, CLIP4, ADGB, ANKAR,
RP11-64D22.1, ZNF254, ANKRD36, KANSL1L, SETX, FBXO3, ZNF808, ASAP3, TEX35, ZFAND4, RAP2A, ZNF805, ZNF141, ZSCAN12, ZNF227, RBMS3, DSE, ANKRD18EP, CTC1, PLEKHM3, EYA1, EPC1, FMO5, PHACTR3, BAZ2B,
KMT2C, ZNF354C, PCDH18, SMAD5, TMEM106B, AC000367.1, ZSCAN31, PPM1A, BRWD1, TBL1XR1, RPS4XP5, RP11-33B1.1, LRBA, TOR1AIP1, SPAST, RP11-317B17.4, ICA1L, ZBTB20, ATF2, ATAD2B, ZFX, STX17, TRIM13, MAF, VAPA,
PCM1, WDR11, INPP5B, HECTD1, LRIG3, ZFYVE16, ZNF529, GCSAML, ZNF280D, CSNK1A1, RNF13, SAV1, DOP1A, WDR48, TUT4, METTL25, TIGD1, ZNF776, PCDHB11, IFT70B, DST, ATE1, GPC6, ZRANB1, FZD1,
ZNF91, RP11-1415C14.4, KLHL11, ANKRD36C, RBL2, SLC2A3P2, FZD5, STXBP4, ZNF543, ZZZ3, HMCN1, CYBRD1, EEF2K, ZNF586, LPAR6, UBR5, KIAA0825, DCUN1D1, CAND1, ATG2B, MYNN, CYSLTR2, RASGEF1B, PARGP1, DENND6A,
KLHL24, REV3L, UBR2, ATL3, MED13, PGBD2, TRPM7, ASB8, TBC1D12, SIK2, ARHGAP28, RBSN, ETAA1, SLC35A5, TTC34, SESN3, MED13L, ZNF521, SAXO6, CFL1P1, DPY19L1P1, SNX14, CD160, JMJD1C, VPS50,
ZNF780B, MYLIP, NR1D2, ZNF772, SMG1P1, ZNF782, ACSM3, RBM12B, TBC1D32, TANK, ZBED6, ZNF717, CYP1B1, SNX29, MCC, ARIH1, PHF3, ZNF660, KCNIP4, RIMS4, SLC4A10, BCKDHB, HERC1, RNF169, ZNF17,
BEND6, PLCL1, VPS13C, RIMKLBP2, ZNF451, PTEN, APPL1, EGFR, SLC49A4, PTPN4, USP34, BNC2, NPAT, ERCC6L2, ULK2, LEPR, PGAP1, RP11-1042B17.2, SLCO4C1, B3GALNT2, PHC3, N4BP2L2, EFCAB7, RP11-322D14.1, FBXL3
